Organism: Rattus norvegicus
Source: miEAA, GO Annotations indirect mature

microRNAs (4):
- rno-miR-34a-5p
- rno-miR-16-5p
- rno-miR-15b-5p
- rno-miR-1-3p

microRNA set: regulation of transmembrane transporter activity (GO:0022898)
